troponin I binding
Rattus norvegicus, Gene Ontology annotations

Binding to troponin I, the inhibitory subunit of the troponin complex.

Identifier: GO:0031013
Parent terms: is a cytoskeletal protein binding
Aspect: molecular function
Evidence codes: IBA biological aspect of ancestor; IPI physical interaction; ISO sequence orthology

Genes annotated directly (4):
- Tnnt2 (troponin T2, cardiac type): enables, IPI with RGD:11434 PMID:12501194; IBA; ISO
- Rcan3 (regulator of calcineurin 3): enables, ISO
- Tnnt3 (troponin T3, fast skeletal type): enables, IBA; ISO
- Tnnc1 (troponin C1, slow skeletal and cardiac type): enables, ISO
